Organism: Xenopus tropicalis
Source: Alliance of Genome Resources disease annotations
Evidence codes: IEA electronic annotation

Associated genes (1):
- cdknx (cyclin-dependent kinase inhibitor xic1): implicated via orthology, IEA based on CDKN1C (Hsa)

Disease: IMAGe syndrome
A syndrome that is characterized by intrauterine growth restriction, metaphyseal dysplasia, adrenal hypoplasia congenita, genital abnormalities and has material basis in heterozygous mutation in the CDKN1C gene.
Identifier: DOID:0050885
Synonyms: Adrenal Hypoplasia, Cytomegalic Type; IMAGE; intrauterine growth restriction, metaphyseal dysplasia, adrenal hypoplasia congenita, genital abnormalities; intrauterine growth retardation, metaphyseal dysplasia, adrenal hypoplasia congenita, and genital anomalies
Parent terms: is a syndrome; is a osteochondrodysplasia; is a Urogenital Abnormalities; is a Fetal Growth Retardation; is a Adrenal Insufficiency
